GOBP_RRNA_METHYLATION
Mus musculus, MSigDB 2026.2.Mm, GO biological process

rRNA methylation

Exact source: GO:0031167

Members (21):
- Mettl15 (methyltransferase like 15)
- Tfb1m (transcription factor B1, mitochondrial)
- Nsun4 (NOL1/NOP2/Sun domain family, member 4)
- Spout1 (SPOUT domain containing methyltransferase 1)
- Mrm3 (mitochondrial rRNA methyltransferase 3)
- Nsun5 (NOL1/NOP2/Sun domain family, member 5)
- Dimt1 (DIM1 rRNA methyltransferase and ribosome maturation factor)
- Zcchc4 (zinc finger, CCHC domain containing 4)
- Ftsj3 (FtsJ RNA 2'-O-methyltransferase 3)
- Bud23 (BUD23, rRNA methyltransferase and ribosome maturation factor)
- Emg1 (EMG1 N1-specific pseudouridine methyltransferase)
- Trmt112 (tRNA methyltransferase 11-2)
- Mettl5 (methyltransferase 5, N6-adenosine)
- Fdxacb1 (ferredoxin-fold anticodon binding domain containing 1)
- Fbl (fibrillarin)
- Nsun6 (NOL1/NOP2/Sun domain family member 6)
- Mrm1 (mitochondrial rRNA methyltransferase 1)
- Mrm2 (mitochondrial rRNA methyltransferase 2)
- Fbll1 (fibrillarin-like 1)
- Tfb2m (transcription factor B2, mitochondrial)
- Nop2 (NOP2 nucleolar protein)
